GO term: D-amino-acid oxidase activity
Species: Dictyostelium discoideum
Database: Gene Ontology annotations
Description: Catalysis of the reaction: a D-alpha-amino acid + H2O + O2 = a 2-oxocarboxylate + H2O2 + NH4+.
Identifier: GO:0003884
Parent terms: is a primary methylamine oxidase activity
Child terms with annotated genes: D-aspartate oxidase activity (2); glycine oxidase activity (2)
Aspect: molecular function
Evidence codes: IBA biological aspect of ancestor; IDA direct assay; IEA electronic annotation

Genes annotated directly (2):
- ddo-1 (D-amino-acid:oxygen oxidoreductase): enables, IDA PMID:29740415; IEA; IBA
- ddo-2 (D-amino-acid:oxygen oxidoreductase): enables, IDA PMID:29740415; IEA; IBA
